# spliceosomal tri-snRNP complex assembly

Organism: Rattus norvegicus
Source: Gene Ontology annotations
Aspect: biological process
Evidence codes: IBA biological aspect of ancestor; IEA electronic annotation; ISO sequence orthology; ISS sequence or structural similarity

The formation of a tri-snRNP complex containing U4 and U6 (or U4atac and U6atac) snRNAs and U5 snRNAs and associated proteins. This includes reannealing of U4 and U6 (or U4atac and U6atac) snRNAs released from previous rounds of splicing to reform the U4/U6 snRNP (or U4atac/U6atac snRNP) as well as the subsequent association of the U5 snRNP with the U4/U6 snRNP (or U4atac/U6atac snRNP) to form a tri-snRNP that is ready to reassemble into another spliceosome complex.

Genes annotated directly (11):
- Cd2bp2 (Cd2 (cytoplasmic tail) binding protein 2): involved in, IBA; ISO
- Lsm2 (LSM2 homolog, U6 small nuclear RNA and mRNA degradation associated): acts upstream of or within, ISO
- Prpf19 (pre-mRNA processing factor 19): involved in, ISS; ISO
- Prpf3 (pre-mRNA processing factor 3): involved in, IEA; ISO
- Prpf31 (pre-mRNA processing factor 31): acts upstream of or within, ISO | involved in, IEA; ISO
- Prpf4b (pre-mRNA processing factor 4B): involved in, ISS; ISO
- Prpf6 (pre-mRNA processing factor 6): involved in, ISS; IBA; ISO
- Prpf8 (pre-mRNA processing factor 8): involved in, IEA; ISO
- Sart3 (spliceosome associated factor 3, U4/U6 recycling protein): involved in, ISO
- Tssc4 (tumor suppressing subtransferable candidate 4): involved in, ISS; IBA; ISO
- Usp4 (ubiquitin specific peptidase 4): involved in, ISS; IBA; IEA; ISO

Genes annotated directly: involved in, IEA (689):
Linc00176, LOC120093276, LOC120093277, LOC120093279, LOC120093280, LOC120093281, LOC120093282, LOC120093283, LOC120093284, LOC120093285, LOC120093287, LOC120093288, LOC120093289, LOC120093290, LOC120093292, LOC120093293, LOC120093294, LOC120093295, LOC120093296, LOC120093298, LOC120093299, LOC120093300, LOC120093303, LOC120093304, LOC120093305,
LOC120093306, LOC120093307, LOC120093308, LOC120093311, LOC120093312, LOC120093314, LOC120093315, LOC120093498, LOC120093500, LOC120093502, LOC120093510, LOC120093897, LOC120093899, LOC120093900, LOC120093901, LOC120093902, LOC120093903, LOC120093904, LOC120093905, LOC120093906, LOC120093907, LOC120093908, LOC120093909, LOC120093910, LOC120093911,
LOC120093913, LOC120093916, LOC120093917, LOC120093918, LOC120093921, LOC120093922, LOC120093923, LOC120093924, LOC120093927, LOC120093928, LOC120094020, LOC120094042, LOC120094045, LOC120094049, LOC120094050, LOC120094051, LOC120094052, LOC120094053, LOC120094054, LOC120094055, LOC120094056, LOC120094401, LOC120094402, LOC120094404, LOC120094405,
LOC120094407, LOC120094408, LOC120094409, LOC120094410, LOC120094411, LOC120094412, LOC120094415, LOC120094417, LOC120094420, LOC120094421, LOC120094423, LOC120094424, LOC120094525, LOC120094539, LOC120094544, LOC120094553, LOC120094554, LOC120094555, LOC120094556, LOC120094557, LOC120094558, LOC120094559, LOC120094560, LOC120094562, LOC120094859,
LOC120094860, LOC120094861, LOC120094862, LOC120094863, LOC120094864, LOC120094866, LOC120094867, LOC120094869, LOC120094870, LOC120094872, LOC120094945, LOC120094965, LOC120094972, LOC120094973, LOC120094974, LOC120094975, LOC120094976, LOC120094977, LOC120094978, LOC120094979, LOC120094980, LOC120094981, LOC120094982, LOC120094983, LOC120094984,
LOC120094985, LOC120094986, LOC120095349, LOC120095351, LOC120095353, LOC120095354, LOC120095357, LOC120095358, LOC120095359, LOC120095360, LOC120095361, LOC120095362, LOC120095363, LOC120095364, LOC120095365, LOC120095366, LOC120095367, LOC120095368, LOC120095369, LOC120095371, LOC120095372, LOC120095373, LOC120095375, LOC120095376, LOC120095378,
LOC120095465, LOC120095499, LOC120095500, LOC120095501, LOC120095502, LOC120095503, LOC120095504, LOC120095505, LOC120095506, LOC120095507, LOC120095709, LOC120095710, LOC120095711, LOC120095713, LOC120095714, LOC120095715, LOC120095716, LOC120095717, LOC120095799, LOC120095806, LOC120095807, LOC120095808, LOC120095809, LOC120095810, LOC120095811,
LOC120095812, LOC120095813, LOC120095814, LOC120095815, LOC120095816, LOC120095817, LOC120095818, LOC120095819, LOC120095820, LOC120096084, LOC120096086, LOC120096092, LOC120096093, LOC120096094, LOC120096095, LOC120096097, LOC120096099, LOC120096101, LOC120096102, LOC120096368, LOC120096369, LOC120096423, LOC120096437, LOC120096440, LOC120096441,
LOC120096443, LOC120096444, LOC120096445, LOC120096446, LOC120096447, LOC120096448, LOC120096449, LOC120096450, LOC120096451, LOC120096452, LOC120096453, LOC120096454, LOC120096455, LOC120096456, LOC120096457, LOC120096463, LOC120096464, LOC120096465, LOC120096466, LOC120096738, LOC120096739, LOC120096740, LOC120096741, LOC120096742, LOC120096743,
LOC120096744, LOC120096745, LOC120096746, LOC120096747, LOC120096748, LOC120096749, LOC120096750, LOC120096751, LOC120096752, LOC120096754, LOC120096755, LOC120096756, LOC120096757, LOC120096758, LOC120096759, LOC120096760, LOC120096762, LOC120096835, LOC120096855, LOC120096869, LOC120096870, LOC120096871, LOC120096872, LOC120096873, LOC120096874,
LOC120096875, LOC120097193, LOC120097198, LOC120097200, LOC120097201, LOC120097203, LOC120097204, LOC120097274, LOC120097275, LOC120097288, LOC120097295, LOC120097296, LOC120097297, LOC120097298, LOC120097299, LOC120097300, LOC120097301, LOC120097303, LOC120097304, LOC120097305, LOC120097306, LOC120097307, LOC120097308, LOC120097309, LOC120097310,
LOC120097311, LOC120097314, LOC120097315, LOC120097316, LOC120097318, LOC120097629, LOC120097634, LOC120097640, LOC120097642, LOC120097645, LOC120097646, LOC120097647, LOC120097648, LOC120097649, LOC120097650, LOC120097651, LOC120097652, LOC120097653, LOC120097655, LOC120097656, LOC120097657, LOC120097658, LOC120097659, LOC120097660, LOC120097662,
LOC120097663, LOC120097664, LOC120098027, LOC120098028, LOC120098035, LOC120098036, LOC120098037, LOC120098038, LOC120098039, LOC120098040, LOC120098042, LOC120098043, LOC120098044, LOC120098045, LOC120098046, LOC120098047, LOC120098048, LOC120098049, LOC120098050, LOC120098051, LOC120098054, LOC120098056, LOC120098057, LOC120098406, LOC120098423,
LOC120098427, LOC120098428, LOC120098429, LOC120098430, LOC120098431, LOC120098432, LOC120098433, LOC120098434, LOC120098435, LOC120098436, LOC120098437, LOC120098438, LOC120098441, LOC120098442, LOC120098444, LOC120098446, LOC120098447, LOC120098448, LOC120098667, LOC120098669, LOC120098670, LOC120098742, LOC120098743, LOC120098745, LOC120098747,
LOC120098749, LOC120098750, LOC120098751, LOC120098752, LOC120098753, LOC120099040, LOC120099041, LOC120099042, LOC120099043, LOC120099044, LOC120099045, LOC120099046, LOC120099047, LOC120099048, LOC120099051, LOC120099054, LOC120099390, LOC120099391, LOC120099392, LOC120099393, LOC120099394, LOC120099395, LOC120099397, LOC120099398, LOC120099399,
LOC120099400, LOC120099402, LOC120099403, LOC120099404, LOC120099405, LOC120099406, LOC120099407, LOC120099409, LOC120099410, LOC120099411, LOC120099412, LOC120099413, LOC120099414, LOC120099415, LOC120099418, LOC120099419, LOC120099420, LOC120099422, LOC120099423, LOC120099424, LOC120099426, LOC120099428, LOC120099429, LOC120099430, LOC120099431,
LOC120099526, LOC120099527, LOC120099547, LOC120099555, LOC120099556, LOC120099557, LOC120099558, LOC120099559, LOC120099560, LOC120099618, LOC120099619, LOC120100112, LOC120100123, LOC120100124, LOC120100125, LOC120100126, LOC120100127, LOC120100128, LOC120100129, LOC120100134, LOC120100137, LOC120100140, LOC120100142, LOC120100143, LOC120100145,
LOC120100146, LOC120100148, LOC120100150, LOC120100151, LOC120100152, LOC120100153, LOC120100154, LOC120100155, LOC120100158, LOC120100161, LOC120100164, LOC120100165, LOC120100168, LOC120100169, LOC120100171, LOC120100172, LOC120100175, LOC120100182, LOC120100194, LOC120100195, LOC120100199, LOC120100498, LOC120101125, LOC120101127, LOC120101144,
LOC120101145, LOC120101146, LOC120101147, LOC120101148, LOC120101149, LOC120101150, LOC120101151, LOC120101154, LOC120101155, LOC120101157, LOC120101158, LOC120101159, LOC120101160, LOC120101161, LOC120101162, LOC120101163, LOC120101165, LOC120101166, LOC120101167, LOC120101168, LOC120101170, LOC120101171, LOC120101172, LOC120101176, LOC120101181,
LOC120101182, LOC120101183, LOC120101188, LOC120101192, LOC120101201, LOC120101204, LOC120101205, LOC120101206, LOC120101207, LOC120101208, LOC120101209, LOC120101367, LOC120101369, LOC120101933, LOC120101934, LOC120101936, LOC120101941, LOC120101945, LOC120101948, LOC120101949, LOC120101950, LOC120101953, LOC120101955, LOC120101961, LOC120101962,
LOC120101966, LOC120101970, LOC120101973, LOC120101977, LOC120102096, LOC120102097, LOC120102121, LOC120102126, LOC120102131, LOC120102132, LOC120102133, LOC120102134, LOC120102561, LOC120102563, LOC120102564, LOC120102565, LOC120102568, LOC120102571, LOC120102572, LOC120102573, LOC120102574, LOC120102575, LOC120102576, LOC120102579, LOC120102581,
LOC120102583, LOC120102584, LOC120102585, LOC120102586, LOC120102587, LOC120102589, LOC120102590, LOC120102592, LOC120102593, LOC120102594, LOC120102595, LOC120102598, LOC120102600, LOC120102605, LOC120102774, LOC120103186, LOC120103187, LOC120103188, LOC120103189, LOC120103190, LOC120103192, LOC120103193, LOC120103194, LOC120103195, LOC120103197,
LOC120103198, LOC120103199, LOC120103200, LOC120103201, LOC120103203, LOC120103204, LOC120103205, LOC120103206, LOC120103207, LOC120103209, LOC120103211, LOC120103214, LOC120103217, LOC120103219, LOC120103221, LOC120103222, LOC120103223, LOC120103227, LOC120103228, LOC120103229, LOC120103232, LOC120103233, LOC120103354, LOC120103369, LOC120103370,
LOC120103371, LOC120103373, LOC120103377, LOC120103378, LOC120103384, LOC120103385, LOC120103386, LOC120103388, Rnu4-1, Rnu4-2, Rnu5a1, Rnu5b1, Rnu5e5, Rnu5f1l1, Rnu6-1001, Rnu6-1015, Rnu6-107, Rnu6-1089, Rnu6-1136, Rnu6-1158, Rnu6-1168, Rnu6-1195, Rnu6-1205, Rnu6-1267, Rnu6-1286,
Rnu6-1303, Rnu6-131, Rnu6-136, Rnu6-173, Rnu6-181, Rnu6-198, Rnu6-210, Rnu6-212, Rnu6-22, Rnu6-233, Rnu6-249, Rnu6-259, Rnu6-26, Rnu6-260, Rnu6-278, Rnu6-28, Rnu6-317, Rnu6-318, Rnu6-321, Rnu6-33, Rnu6-383, Rnu6-395, Rnu6-433, Rnu6-434, Rnu6-446,
Rnu6-45, Rnu6-48, Rnu6-480, Rnu6-482, Rnu6-492, Rnu6-503, Rnu6-524, Rnu6-525, Rnu6-543, Rnu6-546, Rnu6-561, Rnu6-571, Rnu6-572, Rnu6-588, Rnu6-592, Rnu6-604, Rnu6-613, Rnu6-630, Rnu6-632, Rnu6-641, Rnu6-65, Rnu6-651, Rnu6-67, Rnu6-672, Rnu6-698,
Rnu6-722, Rnu6-738, Rnu6-75, Rnu6-760, Rnu6-767, Rnu6-783, Rnu6-799, Rnu6-8, Rnu6-806, Rnu6-81, Rnu6-826, Rnu6-841, Rnu6-856, Rnu6-884, Rnu6-886, Rnu6-891, Rnu6-899, Rnu6-909, Rnu6-936, Rnu6-946, Rnu6-95, Rnu6-959, Rnu6-968, Rnu6-982, Rnu6-985,
Rnu6-993, Rnu6-999, Rnu6atac, U4, U6l1, U6l10, U6l11, U6l12, U6l3, U6l4, U6l5, U6l6, U6l8, U6l9

Identifier: GO:0000244
Synonyms: assembly of spliceosomal tri-snRNP; spliceosomal tri-snRNP assembly
Parent terms: is a spliceosomal snRNP assembly
